TBC1D19 (Homo sapiens): relations recorded in curated interaction databases

TBC1D19 interacts with CAT (IntAct/BioGRID) [PMID 29568061]; CEP135 (IntAct/BioGRID) [PMID 26638075]; CSTPP1 (BioGRID) [PMID 33961781]; HNRNPL (BioGRID) [PMID 28611215]; IGHA1 (IntAct) [PMID 15174051]; LRRC49 (IntAct/BioGRID) [PMID 28514442, 33961781]; MAGEA12 (IntAct/BioGRID) [PMID 25416956]; MBD3 (IntAct/BioGRID) [PMID 32296183]; MYC (BioGRID) [PMID 35013218]; NICN1 (IntAct/BioGRID) [PMID 28514442, 33961781]; PPP1CC (IntAct/BioGRID) [PMID 21382349]; ROS1 (IntAct/BioGRID) [PMID 35384245]; TPGS1 (BioGRID) [PMID 33961781]; TTLL1 (IntAct/BioGRID) [PMID 26186194, 28514442, 33961781].